Compound: IMATINIB
Species: Homo sapiens
Database: Probes & Drugs

Targets (87):
- ABCB1 (ATP binding cassette subfamily B member 1): biochemical pActivity 4.9; cellular pActivity 5.69
- ABCB11 (ATP binding cassette subfamily B member 11): biochemical pActivity 4.6; cellular pActivity 4.6
- ABCG2 (ATP binding cassette subfamily G member 2 (JR blood group)): cellular pActivity 5.45
- ABL1 (ABL proto-oncogene 1, non-receptor tyrosine kinase): inhibitor; biochemical pActivity 6.7; cellular pActivity 6.52; drug target
- ABL2 (ABL proto-oncogene 2, non-receptor tyrosine kinase): biochemical pActivity 7.94; cellular pActivity 6.57
- ALB (albumin): biochemical pActivity 4.1
- BCR (BCR activator of RhoGEF and GTPase): biochemical pActivity 7.0; cellular pActivity 6.26
- BCR/ABL FUSION: cellular pActivity 6.57
- BLK (BLK proto-oncogene, Src family tyrosine kinase): biochemical pActivity 6.28; cellular pActivity 5.39
- BRAF (B-Raf proto-oncogene, serine/threonine kinase): biochemical pActivity 5.48
- CA1 (carbonic anhydrase 1): biochemical pActivity 7.5
- CA12 (carbonic anhydrase 12): biochemical pActivity 6.01
- CA13 (carbonic anhydrase 13): biochemical pActivity 5.13
- CA14 (carbonic anhydrase 14): biochemical pActivity 6.33
- CA15: biochemical pActivity 7.11
- CA2 (carbonic anhydrase 2): biochemical pActivity 7.52
- CA3 (carbonic anhydrase 3): biochemical pActivity 6.28
- CA4 (carbonic anhydrase 4): biochemical pActivity 5.34
- CA5A (carbonic anhydrase 5A): biochemical pActivity 4.7
- CA5B (carbonic anhydrase 5B): biochemical pActivity 4.77
- CA6 (carbonic anhydrase 6): biochemical pActivity 6.41
- CA7 (carbonic anhydrase 7): biochemical pActivity 6.96
- CA9 (carbonic anhydrase 9): biochemical pActivity 7.12
- CDK19 (cyclin dependent kinase 19): biochemical pActivity 5.26
- CLK1 (CDC like kinase 1): biochemical pActivity 5.35
- CLK4 (CDC like kinase 4): biochemical pActivity 5.68
- CSF1R (colony stimulating factor 1 receptor): inhibitor, antagonist; biochemical pActivity 7.72; cellular pActivity 6.28
- CSNK2A2 (casein kinase 2 alpha 2): biochemical pActivity 5.42
- CYP3A4 (cytochrome P450 family 3 subfamily A member 4): biochemical pActivity 4.84
- DDR1 (discoidin domain receptor tyrosine kinase 1): inhibitor, antagonist; biochemical pActivity 6.47; cellular pActivity 7.05
- DDR2 (discoidin domain receptor tyrosine kinase 2): inhibitor, antagonist; biochemical pActivity 6.17; cellular pActivity 5.98
- DDX3X (DEAD-box helicase 3 X-linked): biochemical pActivity 6.36
- EGFR (epidermal growth factor receptor): biochemical pActivity 5.12
- EPHA8 (EPH receptor A8): biochemical pActivity 5.85
- ERBB2 (erb-b2 receptor tyrosine kinase 2): biochemical pActivity 10.22
- FGR (FGR proto-oncogene, Src family tyrosine kinase): biochemical pActivity 5.62
- FLT3 (fms related receptor tyrosine kinase 3): biochemical pActivity 5.2; cellular pActivity 6.88
- FRK (fyn related Src family tyrosine kinase): biochemical pActivity 5.82
- FYN (FYN proto-oncogene, Src family tyrosine kinase): biochemical pActivity 5.51
- GAK (cyclin G associated kinase): biochemical pActivity 6.0
- HCK (HCK proto-oncogene, Src family tyrosine kinase): cellular pActivity 5.01
- HIPK4 (homeodomain interacting protein kinase 4): biochemical pActivity 6.02
- HRH2 (histamine receptor H2): cellular pActivity 5.71
- HTR2A (5-hydroxytryptamine receptor 2A): cellular pActivity 5.99
- IRAK1 (interleukin 1 receptor associated kinase 1): biochemical pActivity 5.51
- KARS1 (lysyl-tRNA synthetase 1): biochemical pActivity 5.5
- KDR (kinase insert domain receptor): biochemical pActivity 4.58
- KIT (KIT proto-oncogene, receptor tyrosine kinase): inhibitor, antagonist; biochemical pActivity 7.0; cellular pActivity 6.43
- LCK (LCK proto-oncogene, Src family tyrosine kinase): biochemical pActivity 7.0; cellular pActivity 6.3
- LMNA (lamin A/C): biochemical pActivity 4.95
- LRRK2 (leucine rich repeat kinase 2): biochemical pActivity 4.56
- LYN (LYN proto-oncogene, Src family tyrosine kinase): biochemical pActivity 6.38; cellular pActivity 6.66
- MAP3K20 (mitogen-activated protein kinase kinase kinase 20): biochemical pActivity 5.58
- MAPK10 (mitogen-activated protein kinase 10): biochemical pActivity 5.51
- MAPK11 (mitogen-activated protein kinase 11): biochemical pActivity 4.16
- MAPK12 (mitogen-activated protein kinase 12): biochemical pActivity 4.16
- MAPK13 (mitogen-activated protein kinase 13): biochemical pActivity 4.16
- MAPK14 (mitogen-activated protein kinase 14): biochemical pActivity 4.86
- MAPK8 (mitogen-activated protein kinase 8): biochemical pActivity 5.3
- MAPK9 (mitogen-activated protein kinase 9): biochemical pActivity 5.28
- MCL1 (MCL1 apoptosis regulator, BCL2 family member): other
- MELK (maternal embryonic leucine zipper kinase): biochemical pActivity 5.72
- NQO2 (N-ribosyldihydronicotinamide:quinone dehydrogenase 2): biochemical pActivity 7.24; cellular pActivity 7.37
- NTRK1 (neurotrophic receptor tyrosine kinase 1): inhibitor
- PDGFRA (platelet derived growth factor receptor alpha): inhibitor, antagonist; biochemical pActivity 7.15; cellular pActivity 7.02
- PDGFRB (platelet derived growth factor receptor beta): inhibitor, antagonist; biochemical pActivity 6.96; cellular pActivity 7.06
- PIP4K2C (phosphatidylinositol-5-phosphate 4-kinase type 2 gamma): biochemical pActivity 5.89
- PLK2 (polo like kinase 2): biochemical pActivity 4.74
- PLK4 (polo like kinase 4): biochemical pActivity 5.11
- RAD52 (RAD52 DNA repair protein): biochemical pActivity 4.72
- RAF1 (Raf-1 proto-oncogene, serine/threonine kinase): biochemical pActivity 5.77
- REP: biochemical pActivity 5.01
- RET (ret proto-oncogene): inhibitor
- RORC (RAR related orphan receptor C): biochemical pActivity 4.95
- S: biochemical pActivity 5.0
- SLC22A2 (solute carrier family 22 member 2): cellular pActivity 5.38
- SLC22A3 (solute carrier family 22 member 3): cellular pActivity 4.59
- SLC47A1 (solute carrier family 47 member 1): cellular pActivity 7.3
- SLC47A2 (solute carrier family 47 member 2): cellular pActivity 6.0
- SLC6A4 (solute carrier family 6 member 4): cellular pActivity 5.99
- SRC (SRC proto-oncogene, non-receptor tyrosine kinase): biochemical pActivity 4.51; cellular pActivity 5.68
- STK17A (serine/threonine kinase 17a): biochemical pActivity 5.28
- SYK (spleen associated tyrosine kinase): biochemical pActivity 5.3; cellular pActivity 5.3
- TAOK1 (TAO kinase 1): biochemical pActivity 5.4
- TBXAS1 (thromboxane A synthase 1): cellular pActivity 6.7
- TNNI3K (TNNI3 interacting kinase): biochemical pActivity 5.37
- TYK2 (tyrosine kinase 2): biochemical pActivity 5.06
